Organism: Homo sapiens
Source: Orphanet rare diseases and associated genes

Associated genes (1):
- DMGDH: disease-causing germline mutation(s), PMID:11231903

Disease: Dimethylglycine dehydrogenase deficiency
Dimethylglycine dehydrogenase deficiency is an extremely rare autosomal recessive glycine metabolism disorder characterized clinically in the single reported case to date by muscle fatigue and a fish-like odor.
Identifier: ORPHA:243343
Parent terms: is a Disorder of serine or glycine metabolism
